TOMM5
Homo sapiens, miEAA, miRTarBase mature

microRNAs (30):
hsa-miR-1285-3p, hsa-miR-193b-3p, hsa-miR-298, hsa-miR-30a-5p, hsa-miR-30b-5p, hsa-miR-30c-5p, hsa-miR-30d-5p, hsa-miR-30e-5p, hsa-miR-3136-5p, hsa-miR-3187-5p, hsa-miR-326, hsa-miR-330-5p, hsa-miR-378g, hsa-miR-4439, hsa-miR-4486, hsa-miR-4513, hsa-miR-514a-5p, hsa-miR-5189-5p, hsa-miR-548ag, hsa-miR-548ai, hsa-miR-548ba, hsa-miR-548m, hsa-miR-5680, hsa-miR-570-5p, hsa-miR-612,
hsa-miR-6721-5p, hsa-miR-6855-3p, hsa-miR-6857-3p, hsa-miR-6860, hsa-miR-888-3p
